# protein localization to synapse (GO:0035418)

Organism: Homo sapiens
Source: miEAA, GO Annotations indirect mature

microRNAs (156):
hsa-let-7e-5p, hsa-miR-10a-5p, hsa-miR-122-5p, hsa-miR-1238-3p, hsa-miR-1249-5p, hsa-miR-1251-3p, hsa-miR-125a-3p, hsa-miR-127-5p, hsa-miR-1286, hsa-miR-129-1-3p, hsa-miR-129-2-3p, hsa-miR-1290, hsa-miR-132-3p, hsa-miR-132-5p, hsa-miR-136-5p, hsa-miR-143-5p, hsa-miR-149-3p, hsa-miR-150-5p, hsa-miR-15b-3p, hsa-miR-16-1-3p, hsa-miR-16-5p, hsa-miR-186-3p, hsa-miR-18a-3p, hsa-miR-190a-3p, hsa-miR-1910-3p,
hsa-miR-1914-5p, hsa-miR-218-2-3p, hsa-miR-218-5p, hsa-miR-222-5p, hsa-miR-2681-3p, hsa-miR-27a-3p, hsa-miR-30a-3p, hsa-miR-30a-5p, hsa-miR-30b-5p, hsa-miR-30c-5p, hsa-miR-30d-3p, hsa-miR-30d-5p, hsa-miR-30e-3p, hsa-miR-30e-5p, hsa-miR-31-3p, hsa-miR-3147, hsa-miR-3150b-3p, hsa-miR-3154, hsa-miR-3155a, hsa-miR-3155b, hsa-miR-3158-3p, hsa-miR-3166, hsa-miR-3179, hsa-miR-3180-5p, hsa-miR-329-3p,
hsa-miR-335-5p, hsa-miR-3613-3p, hsa-miR-3619-3p, hsa-miR-362-3p, hsa-miR-3689d, hsa-miR-374a-5p, hsa-miR-374b-5p, hsa-miR-375-3p, hsa-miR-378a-3p, hsa-miR-378a-5p, hsa-miR-382-3p, hsa-miR-3912-5p, hsa-miR-3913-3p, hsa-miR-3934-5p, hsa-miR-3941, hsa-miR-3944-5p, hsa-miR-432-5p, hsa-miR-4425, hsa-miR-4434, hsa-miR-4436b-3p, hsa-miR-4446-3p, hsa-miR-449b-3p, hsa-miR-450b-3p, hsa-miR-4510, hsa-miR-4516,
hsa-miR-4632-5p, hsa-miR-4668-5p, hsa-miR-4685-5p, hsa-miR-4688, hsa-miR-4689, hsa-miR-4705, hsa-miR-4710, hsa-miR-4716-3p, hsa-miR-4723-5p, hsa-miR-4728-5p, hsa-miR-4781-3p, hsa-miR-4784, hsa-miR-4793-5p, hsa-miR-484, hsa-miR-5011-5p, hsa-miR-5088-5p, hsa-miR-5089-5p, hsa-miR-5187-3p, hsa-miR-5189-5p, hsa-miR-520a-5p, hsa-miR-520g-3p, hsa-miR-520h, hsa-miR-525-5p, hsa-miR-548e-5p, hsa-miR-5698,
hsa-miR-5703, hsa-miR-591, hsa-miR-603, hsa-miR-6127, hsa-miR-6129, hsa-miR-6130, hsa-miR-6133, hsa-miR-6134, hsa-miR-615-5p, hsa-miR-626, hsa-miR-627-3p, hsa-miR-640, hsa-miR-6511a-5p, hsa-miR-6511b-5p, hsa-miR-6513-5p, hsa-miR-670-3p, hsa-miR-6721-5p, hsa-miR-6728-5p, hsa-miR-6731-5p, hsa-miR-6735-5p, hsa-miR-6743-5p, hsa-miR-6760-5p, hsa-miR-6770-5p, hsa-miR-6778-3p, hsa-miR-6785-5p,
hsa-miR-6790-3p, hsa-miR-6794-5p, hsa-miR-6797-5p, hsa-miR-6798-5p, hsa-miR-6811-5p, hsa-miR-6821-3p, hsa-miR-6825-5p, hsa-miR-6837-5p, hsa-miR-6851-5p, hsa-miR-6858-5p, hsa-miR-6870-5p, hsa-miR-6876-3p, hsa-miR-6879-5p, hsa-miR-6883-5p, hsa-miR-6886-3p, hsa-miR-6890-5p, hsa-miR-7-1-3p, hsa-miR-7-2-3p, hsa-miR-7106-5p, hsa-miR-7111-5p, hsa-miR-7113-5p, hsa-miR-764, hsa-miR-765, hsa-miR-769-3p, hsa-miR-7704,
hsa-miR-7843-5p, hsa-miR-7855-5p, hsa-miR-8085, hsa-miR-8485, hsa-miR-877-5p, hsa-miR-9-5p
